# Pectoralis major hypoplasia

Organism: Homo sapiens
Source: Human Phenotype Ontology gene annotations

Underdevelopment of the pectoralis major.

Genes with this phenotype in their diseases (1):
- SALL4 (spalt like transcription factor 4): IVIC syndrome (OMIM:147750)

Identifier: HP:0008953
Synonyms: Pectoralis major muscle hypoplasia
Parent terms: is a Abnormal pectoral muscle morphology
